cholangiocarcinoma
Homo sapiens, Alliance of Genome Resources disease annotations

A bile duct adenocarcinoma that has material basis in bile duct epithelial cells.

Identifier: DOID:4947
Synonyms: adult primary cholangiocarcinoma; adult primary cholangiocellular carcinoma; cholangiocarcinomas; Cholangiocellular Carcinoma; cholangiocellular carcinomas; cholangiosarcoma
Parent terms: is a bile duct adenocarcinoma
Child terms with annotated genes: extrahepatic bile duct carcinoma (5); intrahepatic cholangiocarcinoma (29)
Evidence codes: IAGP association of genotype and phenotype; IDA direct assay; IEA electronic annotation; IEP expression pattern; IMP mutant phenotype

Associated genes (88):
- ABCC2 (ATP binding cassette subfamily C member 2): implicated, IAGP PMID:19451719
- ADRB2 (adrenoceptor beta 2): marker, IEP PMID:16292515
- ALB (albumin): marker, IEP PMID:10776430; IEP PMID:20431764 | implicated, IDA PMID:17545000
- ALOX5 (arachidonate 5-lipoxygenase): marker, IEP PMID:18507031
- ANXA2 (annexin A2): marker, IEP PMID:20493868
- ANXA8 (annexin A8): marker, IEP PMID:19376120
- APC (APC regulator of Wnt signaling pathway): implicated, IDA PMID:15467712; IAGP PMID:10212000
- APOA1 (apolipoprotein A1): marker, IEP PMID:19486127
- ASPH (aspartate beta-hydroxylase): implicated, IDA PMID:21898484
- ATG101 (autophagy related 101): marker, IEP PMID:35592424
- BRAF (B-Raf proto-oncogene, serine/threonine kinase): implicated via orthology, IEA based on Braf (Rno) | implicated, IAGP PMID:12692057
- CDKN2A (cyclin dependent kinase inhibitor 2A): marker, IEP PMID:15619210
- CST1 (cystatin SN): marker, IEP PMID:31687280
- CYCS (cytochrome c, somatic): implicated, IDA PMID:19788692
- EPO (erythropoietin): marker via orthology, IEA based on Epo (Rno)
- EPOR (erythropoietin receptor): marker via orthology, IEA based on Epor (Rno)
- EZH2 (enhancer of zeste 2 polycomb repressive complex 2 subunit): implicated, IAGP PMID:24179546
- FASLG (Fas ligand): implicated, IDA PMID:11029528
- FGF2 (fibroblast growth factor 2): marker, IEP PMID:11478488
- FSCN1 (fascin actin-bundling protein 1): marker, IEP PMID:19721413
- GNAS (GNAS complex locus): implicated, IAGP PMID:17356712
- GSTM1 (glutathione S-transferase mu 1): implicated, IAGP PMID:24049014
- GSTP1 (glutathione S-transferase pi 1): implicated, IDA PMID:15467712; IMP PMID:12805482
- HDAC6 (histone deacetylase 6): marker, IEP PMID:23370327
- HGF (hepatocyte growth factor): marker via orthology, IEA based on Hgf (Rno) | marker, IEP PMID:16974053
- IL1R2 (interleukin 1 receptor type 2): marker, IEP PMID:31687280
- IL4R (interleukin 4 receptor): marker, IEP PMID:18798553
- IL6 (interleukin 6): marker, IEP PMID:28925763; IEP PMID:15011822
- INS (insulin): marker, IEP PMID:31687280
- KIT (KIT proto-oncogene, receptor tyrosine kinase): marker, IEP PMID:31687280
- KRT7 (keratin 7): marker, IEP PMID:18393293
- MDM2 (MDM2 proto-oncogene): marker, IEP PMID:15619210
- MET (MET proto-oncogene, receptor tyrosine kinase): marker, IEP PMID:16818635 | marker via orthology, IEA based on Met (Rno)
- MGMT (O-6-methylguanine-DNA methyltransferase): implicated, IAGP PMID:17550320
- MIR155 (microRNA 155): marker, IEP PMID:30653586
- MIR192 (microRNA 192): marker, IEP PMID:26456596
- MIR21 (microRNA 21): marker, IEP PMID:26456596
- MIR494 (microRNA 494): marker, IEP PMID:30314946 | implicated, IMP PMID:30314946
- MKI67 (marker of proliferation Ki-67): marker, IEP PMID:12903495
- MMP2 (matrix metallopeptidase 2): marker, IEP PMID:19629755 | marker via orthology, IEA based on Mmp2 (Rno)
- MMP9 (matrix metallopeptidase 9): marker via orthology, IEA based on Mmp9 (Rno) | marker, IEP PMID:16463672; IEP PMID:15213623
- MTHFR (methylenetetrahydrofolate reductase): implicated, IAGP PMID:17201138
- MUC1 (mucin 1, cell surface associated): marker, IEP PMID:19639217; IEP PMID:19260467; IEP PMID:19055478 | marker via orthology, IEA based on Muc1 (Rno)
- MUC16 (mucin 16, cell surface associated): marker, IEP PMID:1653472
- MUC2 (mucin 2, oligomeric mucus/gel-forming): marker, IEP PMID:11680592
- MUC3A (mucin 3A, cell surface associated): marker, IEP PMID:11680592
- MUC4 (mucin 4, cell surface associated): marker via orthology, IEA based on Muc4 (Rno) | marker, IEP PMID:14752841
- MUC5AC (mucin 5AC, oligomeric mucus/gel-forming): marker, IEP PMID:11680592; IEP PMID:14508831
- MUC5B (mucin 5B, oligomeric mucus/gel-forming): marker, IEP PMID:11680592
- MUC6 (mucin 6, oligomeric mucus/gel-forming (gene/pseudogene)): marker, IEP PMID:10209489
- NAT2 (N-acetyltransferase 2): implicated, IAGP PMID:15901993
- NCAM1 (neural cell adhesion molecule 1): marker, IEP PMID:12031086
- NOS2 (nitric oxide synthase 2): marker, IEP PMID:16094703
- NOTCH1 (notch receptor 1): marker, IEP PMID:15887117
- NR1H4 (nuclear receptor subfamily 1 group H member 4): marker via orthology, IEA based on Nr1h4 (Rno)
- OGG1 (8-oxoguanine DNA glycosylase): implicated, IAGP PMID:11866974; IAGP PMID:11260864
- OSBP2 (oxysterol binding protein 2): marker, IEP PMID:21763455
- OSBPL7 (oxysterol binding protein like 7): marker, IEP PMID:21763455
- PANX2 (pannexin 2): marker, IEP PMID:31687280
- PAWR (pro-apoptotic WT1 regulator): marker, IEP PMID:20724592
- PIR (pirin): marker, IEP PMID:31687280
- PPIA (peptidylprolyl isomerase A): implicated, IMP PMID:21871105
- PPP3CA (protein phosphatase 3 catalytic subunit alpha): marker, IEP PMID:31687280
- PREX2 (phosphatidylinositol-3,4,5-trisphosphate dependent Rac exchange factor 2): implicated, IAGP PMID:28000796
- PRRG4 (proline rich and Gla domain 4): marker, IEP PMID:31687280
- PRSS2 (serine protease 2): marker, IEP PMID:8621252
- PRSS56 (serine protease 56): marker, IEP PMID:31687280
- PTGS2 (prostaglandin-endoperoxide synthase 2): marker, IEP PMID:19621664
- RASSF8 (Ras association domain family member 8): marker, IEP PMID:31687280
- REG1A (regenerating family member 1 alpha): marker, IEP PMID:11343228
- RNF39 (ring finger protein 39): marker, IEP PMID:31687280
- RNF43 (ring finger protein 43): implicated, IAGP PMID:22561520
- RUNX3 (RUNX family transcription factor 3): marker, IEP PMID:19827872
- SLC4A4 (solute carrier family 4 member 4): marker, IEP PMID:31687280
- SLC60A1 (solute carrier family 60 member 1): marker, IEP PMID:31687280
- SLC7A5 (solute carrier family 7 member 5): implicated, IMP PMID:24131658; IMP PMID:28347255 | marker, IEP PMID:25475870
- SOCS3 (suppressor of cytokine signaling 3): marker, IEP PMID:26485275
- SOX17 (SRY-box transcription factor 17): marker via orthology, IEA based on Sox17 (Rno)
- SOX2 (SRY-box transcription factor 2): marker, IEP PMID:31687280
- TGFB1 (transforming growth factor beta 1): marker, IEP PMID:16083599 | marker via orthology, IEA based on Tgfb1 (Rno)
- TGFBR2 (transforming growth factor beta receptor 2): marker via orthology, IEA based on Tgfbr2 (Rno)
- THBS1 (thrombospondin 1): marker, IEP PMID:16465407; IEP PMID:11927969 | implicated, IDA PMID:12213730
- TNC (tenascin C): marker via orthology, IEA based on Tnc (Rno)
- TNFAIP3 (TNF alpha induced protein 3): marker, IEP PMID:26485275
- TTR (transthyretin): marker, IEP PMID:18275060
- UGT1A9 (UDP glucuronosyltransferase family 1 member A9): marker, IEP PMID:9230212
- WDHD1 (WD repeat and HMG-box DNA binding protein 1): implicated, IMP PMID:30314946
- WNT9A (Wnt family member 9A): marker, IEP PMID:31687280

Shown not to apply (1):
- EZH2 : not implicated, IAGP PMID:24179546

Further genes annotated to more specific terms (26):
- ARID1A (AT-rich interaction domain 1A)
- BAP1 (BRCA1 associated deubiquitinase 1)
- BECN1 (beclin 1)
- FAS (Fas cell surface death receptor)
- FOXP3 (forkhead box P3)
- FUT1 (fucosyltransferase 1 (H blood group))
- FUT2 (fucosyltransferase 2 (H blood group))
- GATA6 (GATA binding protein 6)
- HSP90AA1 (heat shock protein 90 alpha family class A member 1)
- HSP90AB1 (heat shock protein 90 alpha family class B member 1)
- IDH2 (isocitrate dehydrogenase (NADP(+)) 2)
- KMT2C (lysine methyltransferase 2C)
- KRAS (KRas proto-oncogene, GTPase)
- LCN2 (lipocalin 2)
- LRP1B (LDL receptor related protein 1B)
- MIR152 (microRNA 152)
- MIR200B (microRNA 200b)
- MIR221 (microRNA 221)
- PBRM1 (polybromo 1)
- PTEN (phosphatase and tensin homolog)
- RAC1 (Rac family small GTPase 1)
- RUNX1 (RUNX family transcription factor 1)
- SMAD4 (SMAD family member 4)
- TEP1 (telomerase associated protein 1)
- TERC (telomerase RNA component)
- XPO1 (exportin 1)
